Disease: spastic quadriplegic cerebral palsy 3
Species: Danio rerio
Database: Alliance of Genome Resources disease annotations
Description: A spastic quadriplegic cerebral palsy that has material basis in homozygous mutation in the ADD3 gene on chromosome 10q24.
Identifier: DOID:0081361
Synonyms: ADD3-RELATED CONDITION; CPSQ3
Parent terms: is a autosomal recessive disease; is a spastic quadriplegic cerebral palsy
Evidence codes: IEA electronic annotation

Associated genes (3):
- add1 (adducin 1 (alpha)): implicated via orthology, IEA based on hts (Dme)
- add3a (adducin 3 (gamma) a): implicated via orthology, IEA based on ADD3 (Hsa), hts (Dme)
- add3b (adducin 3 (gamma) b): implicated via orthology, IEA based on ADD3 (Hsa), hts (Dme)
